ATM
Homo sapiens, Harmonizome dataset Hub Proteins Protein-Protein Interactions

ATM serine/threonine kinase. The protein encoded by this gene belongs to the PI3/PI4-kinase family. This protein is an important cell cycle checkpoint kinase that phosphorylates; thus, it functions as a regulator of a wide variety of downstream proteins, including tumor suppressor proteins p53 and BRCA1, checkpoint kinase CHK2, checkpoint proteins RAD17 and RAD9, and DNA repair protein NBS1. This protein and the closely related kinase ATR are thought to be master controllers of cell cycle checkpoint signaling pathways that are required for cell response to DNA damage and for genome stability. Mutations in this gene are associated with ataxia telangiectasia, an autosomal recessive disorder. [provided by RefSeq, Aug 2010] (NCBI Entrez Gene Database, 472)

Link: http://www.ncbi.nlm.nih.gov/gene/472
Set type: hub protein
Association: protein-hub protein associations from aggregated protein-protein interaction data
Measurement: association by data aggregation

Genes (217):
AATF, ABL1, ABLIM1, ACIN1, ADRB2, AFDN, AKT1, ALB, ANAPC5, AP1B1, AP2A2, AP2B1, AP3B1, AP3B2, APLF, ATF2, ATM, ATMIN, ATR, AVEN, BAG6, BLM, BRCA1, BRCA2, BSN,
C1QBP, CACNB2, CANX, CAT, CCAR2, CDC25A, CDC6, CDK5, CFTR, CHD4, CHEK1, CHEK2, CLASP1, CLASRP, COP1, CREB1, CTNNB1, CUL4A, CXXC5, DCAF6, DCAF8, DCLRE1A, DCLRE1C, DCX, DDB1,
DDX1, DYRK2, E2F1, E4F1, EEF1E1, EIF4EBP1, ELOA, EP300, EPB41L3, EPN2, ERBIN, ESPL1, EWSR1, EYA3, F5, FANCD2, FANCI, FBXO31, FOXO3, FUS, GABRB2, GAP43, H2AX, HDAC1, HIF1A,
HINT1, HMGA1, HNRNPUL1, HSP90AA1, HUWE1, IKBKB, IKBKG, ITGB2, JUN, KAT5, KAT8, KDM3A, KHSRP, KLF1, LASP1, LAT, LIG4, LIPE, LMNA, LMNB1, MAGED2, MARCKSL1, MATR3, MAZ, MCM2,
MCM3, MCPH1, MDC1, MDM2, MDM4, MED1, MEN1, MLH1, MRE11, MSH2, MSH6, NABP2, NASP, NBN, NFAT5, NFE2L2, NFKB2, NHEJ1, NR3C1, NSD2, NUPR1, NUSAP1, PAPOLB, PBRM1, PEX5,
PLEC, POLQ, POP1, PPL, PPP1CA, PPP1CB, PPP1CC, PPP1R2, PPP6R3, PRKD1, PRKDC, PRP4K, PSEN2, PTEN, PTS, RAD17, RAD18, RAD50, RAD51, RAD9A, RASSF1, RBBP8, RFC1, RFWD3, RHEB,
RIF1, RIMS1, RNF20, RNF40, RNF8, RPA2, RPS6, RRM2B, RUVBL1, RYR2, SFSWAP, SIAH1, SIT1, SLC4A1, SLX4, SMARCB1, SMARCC2, SMC1A, SMC3, SNAPIN, SP1, SPTBN1, SRF, SRRM2, SSTR3,
STAT1, STK11, STXBP1, SYN1, TAOK1, TAOK3, TDP1, TELO2, TERC, TERF1, THRAP3, TIPARP, TKT, TOPBP1, TP53, TP53BP1, TP63, TPR, TREX1, TRIM28, TTC5, TTI1, UBR5, UBXN7, UIMC1,
UPF1, USP10, USP15, USP28, USP34, VCP, VHL, VIM, VPS72, WDHD1, WRN, XPA, XPC, XRCC5, ZBTB2, ZNF148, ZNF420
